Organism: Homo sapiens
Source: Harmonizome dataset GAD Gene-Disease Associations
Set type: disease
Association: gene-disease associations curated from genetic association studies
Measurement: genetic association by data aggregation from genome-wide association and other genetic association studies

Genes (126):
- ABCB1 (ATP binding cassette subfamily B member 1)
- ABCG2 (ATP binding cassette subfamily G member 2 (JR blood group))
- ACE (angiotensin I converting enzyme)
- ACP1 (acid phosphatase 1)
- ALDH1A1 (aldehyde dehydrogenase 1 family member A1)
- ALDH3A1 (aldehyde dehydrogenase 3 family member A1)
- APEX1 (apurinic/apyrimidinic endodeoxyribonuclease 1)
- APOE (apolipoprotein E)
- ATM (ATM serine/threonine kinase)
- ATR (ATR checkpoint kinase)
- BLM (BLM RecQ like helicase)
- BRCA1 (BRCA1 DNA repair associated)
- BRCA2 (BRCA2 DNA repair associated)
- CAPN6 (calpain 6)
- CASP8 (caspase 8)
- CCND1 (cyclin D1)
- CCR1 (C-C motif chemokine receptor 1)
- CD80 (CD80 molecule)
- CD86 (CD86 molecule)
- CDA (cytidine deaminase)
- CDH1 (cadherin 1)
- CDKN2A (cyclin dependent kinase inhibitor 2A)
- CTLA4 (cytotoxic T-lymphocyte associated protein 4)
- CXCL12 (C-X-C motif chemokine ligand 12)
- CXCL8 (C-X-C motif chemokine ligand 8)
- CXCR2 (C-X-C motif chemokine receptor 2)
- CYP1A1 (cytochrome P450 family 1 subfamily A member 1)
- CYP2A6 (cytochrome P450 family 2 subfamily A member 6)
- CYP2B6 (cytochrome P450 family 2 subfamily B member 6)
- CYP2C19 (cytochrome P450 family 2 subfamily C member 19)
- CYP2C9 (cytochrome P450 family 2 subfamily C member 9)
- CYP2E1 (cytochrome P450 family 2 subfamily E member 1)
- CYP3A4 (cytochrome P450 family 3 subfamily A member 4)
- CYP3A5 (cytochrome P450 family 3 subfamily A member 5)
- DCK (deoxycytidine kinase)
- DPYD (dihydropyrimidine dehydrogenase)
- EGF (epidermal growth factor)
- ERCC1 (ERCC excision repair 1, endonuclease non-catalytic subunit)
- ERCC2 (ERCC excision repair 2, TFIIH core complex helicase subunit)
- ERCC4 (ERCC excision repair 4, endonuclease catalytic subunit)
- ERCC5 (ERCC excision repair 5, endonuclease)
- F2 (coagulation factor II, thrombin)
- F5 (coagulation factor V)
- FADS1 (fatty acid desaturase 1)
- FAS (Fas cell surface death receptor)
- FASLG (Fas ligand)
- FCGR2A (Fc gamma receptor IIa)
- FSTL5 (follistatin like 5)
- GPX1 (glutathione peroxidase 1)
- GSTA1 (glutathione S-transferase alpha 1)
- GSTM1 (glutathione S-transferase mu 1)
- GSTP1 (glutathione S-transferase pi 1)
- GSTT1 (glutathione S-transferase theta 1)
- HFE (homeostatic iron regulator)
- HMGCR (3-hydroxy-3-methylglutaryl-CoA reductase)
- HNF1B (HNF1 homeobox B)
- HP (haptoglobin)
- IKZF2 (IKAROS family zinc finger 2)
- IL10 (interleukin 10)
- IL12B (interleukin 12B)
- IL13 (interleukin 13)
- IL16 (interleukin 16)
- IL1RN (interleukin 1 receptor antagonist)
- IL2 (interleukin 2)
- ITGB2 (integrin subunit beta 2)
- ITGB3 (integrin subunit beta 3)
- ITPA (inosine triphosphatase)
- JAK1 (Janus kinase 1)
- LTA (lymphotoxin alpha)
- MDM2 (MDM2 proto-oncogene)
- MDM4 (MDM4 regulator of p53)
- MEGF11 (multiple EGF like domains 11)
- MGAT4A (alpha-1,3-mannosyl-glycoprotein 4-beta-N-acetylglucosaminyltransferase A)
- MGMT (O-6-methylguanine-DNA methyltransferase)
- MLH1 (mutL homolog 1)
- MMP2 (matrix metallopeptidase 2)
- MMP3 (matrix metallopeptidase 3)
- MMP7 (matrix metallopeptidase 7)
- MMP9 (matrix metallopeptidase 9)
- MPO (myeloperoxidase)
- MSH2 (mutS homolog 2)
- MSH6 (mutS homolog 6)
- MTHFR (methylenetetrahydrofolate reductase)
- NAT2 (N-acetyltransferase 2)
- NBN (nibrin)
- NCOR2 (nuclear receptor corepressor 2)
- NFKB1 (nuclear factor kappa B subunit 1)
- PARP1 (poly(ADP-ribose) polymerase 1)
- PCSK9 (proprotein convertase subtilisin/kexin type 9)
- PIK3R1 (phosphoinositide-3-kinase regulatory subunit 1)
- POLI (DNA polymerase iota)
- POLR1G (RNA polymerase I subunit G)
- PON1 (paraoxonase 1)
- PPARG (peroxisome proliferator activated receptor gamma)
- PPP1R13L (protein phosphatase 1 regulatory subunit 13 like)
- PRDM16 (PR/SET domain 16)
- PTEN (phosphatase and tensin homolog)
- PTGS2 (prostaglandin-endoperoxide synthase 2)
- RBFOX1 (RNA binding fox-1 homolog 1)
- RMI1 (RecQ mediated genome instability 1)
- SH3GL2 (SH3 domain containing GRB2 like 2, endophilin A1)
- SLC29A1 (solute carrier family 29 member 1 (Augustine blood group))
- SLC6A4 (solute carrier family 6 member 4)
- SLCO1B3 (solute carrier organic anion transporter family member 1B3)
- SOCS2 (suppressor of cytokine signaling 2)
- SOCS5 (suppressor of cytokine signaling 5)
- SOD2 (superoxide dismutase 2)
- STAT1 (signal transducer and activator of transcription 1)
- STAT3 (signal transducer and activator of transcription 3)
- TGFB1 (transforming growth factor beta 1)
- TNF (tumor necrosis factor)
- TNFRSF10A (TNF receptor superfamily member 10a)
- TNFSF13B (TNF superfamily member 13b)
- TOP3A (DNA topoisomerase III alpha)
- TP53 (tumor protein p53)
- UGT1A1 (UDP glucuronosyltransferase family 1 member A1)
- UGT1A9 (UDP glucuronosyltransferase family 1 member A9)
- UGT2B10 (UDP glucuronosyltransferase family 2 member B10)
- VDR (vitamin D receptor)
- VEGFA (vascular endothelial growth factor A)
- XPA (XPA, DNA damage recognition and repair factor)
- XPC (XPC complex subunit, DNA damage recognition and repair factor)
- XRCC1 (X-ray repair cross complementing 1)
- XRCC2 (X-ray repair cross complementing 2)
- XRCC3 (X-ray repair cross complementing 3)
- XRCC4 (X-ray repair cross complementing 4)

Gene set: neoplasms
